Organism: Homo sapiens
Source: ChEA3 tissue library, urinary
Content: genes co-expressed with the factor in samples of this tissue

Co-expressed genes (299):
DCUN1D1 TSLIG2 GORAB CDC73 MIER1 ASTE1 TRMT13 ODR4 ARFIP1 RCHY1 RP11-366M4.11 GNPDA2 HELQ PDCD10 SLC10A7 CENPC USO1 BLZF1 ZNF35 RMP64 FOXN2 PMS1 ETAA1 EXOC1 PHOSPHO2
ZNF654 STAM2 RWDD3 MARCHF7 PPP1CB ZNF197 ARMC8 EFCAB7 ZMYM6 ZBTB41 OXNAD1 RO60 SMARCAD1 AASDH FASTKD2 NFXL1 RBM45 KLHL20 ZNF644 REST LARP1B ABCA11P ZNF501 BTBD8 RP11-271C24.3
SPDYA RALGPS2 MFSD8 DHX36 ELOCP19 DDX59 UBA3 CRBN CWC22 RP11-225N10.3 AC159540.14 CCDC39 MAP3K2 KPNA4 PP2D1 RP11-216N14.7 RP11-608O8.2 DUTP1 RP11-201O14.1 AC069063.2 MBD4 DCAF17 RP11-767N6.2 ZNF852 METTL18
NAP1L4P1 ZMYM1 AHCTF1 RP11-568G11.4 FAM204BP RP11-586E1.1 C3orf49 PDIK1L SOCS5 NEMP2 MFN1 METTL14 CBX5P1 RP11-767L7.1 RAB33B PIGF ACKR4 TBC1D23 LRRC39 PABPC1P1 AC073052.1 EBLN2 TTC32 RP11-182I10.2 RPL23AP40
RP11-330C7.3 EEF1A1P32 RP11-397P13.6 SPAST HTR5BP AC010733.5 NDUFAF4P4 ZFP69 RP11-71H17.1 AC023271.1 ACAP2 LRRFIP1P1 FPGT VAMP4 RPE CEBPZ AC018463.4 CIAO2AP2 FYTTD1 APOBEC4 RP11-553D4.2 RASA2 RPL31P20 RPS26P21 WDR5B
RP11-551G24.2 RP1-224A6.8 TANK MAP10 HSPE1P13 AURKAP1 HSPE1P25 EDEM3 RPL21P23 TMEM14EP ASB14 ZFP69B PIK3CA HSPE1P27 NEK7 RP11-315D13.1 SLC25A36 AC019070.1 RP11-378J18.6 HMGN1P8 RP11-731J8.1 NBPF2P RP11-537E18.1 AC006994.1 RP11-453E17.4
UBA5 MPHOSPH10 RPL21P32 TMEM39A TSGA10 RP11-529H22.1 DNAJB14 RP11-475E11.2 PPP4R3B STXBP3 ATR VRK2 RAD51AP1P1 NDUFB4P1 RPL12P20 PKN2 TIGD4 GOLGB1 APPL1 EIF2S2P5 CFAP97 SP3 RP11-311B14.1 RPSAP16 KLHL27
HSPA8P19 LDHAP2 EEF1B2P7 N4BP2 DNAJC19P5 TRIM60P14 AC073069.2 EEF1B2P8 ZNF721 RP11-244H3.4 OPA1 RP11-203F10.6 RP11-390G14.1 RP11-537I16.2 POGLUT1 MRPS10P2 TXNP6 RP11-780M14.1 FCF1P7 NPM1P29 DPRXP1 AC026348.1 ANAPC10 AC007256.5 AC097721.1
PTPN2P1 RP11-478C1.8 GAPDHP49 RP11-177C12.1 RP11-392O18.2 AC074367.1 RP11-739N20.3 AC104058.1 GMCL1 HMGB3P9 LCORL AC069063.1 PTTG2 RP11-211A18.2 TRMT10A SUCO PPP1R8P1 RP11-102M11.1 AC066615.1 AC009302.2 GPR52 RAB3GAP2 RP11-365D23.4 ORMDL1 THUMPD2
VPS26BP1 ZNF148 NSUN3 RPL7P17 RPL17P17 CRYGS DEFB122 PRDX3P4 RP11-17P16.2 TPM3P7 RSBN1 RP11-142L1.3 FCF1P8 PHB1P12 GDI2P2 AGGF1P3 RP11-272L13.4 AC016577.1 RP1-206D15.5 TBCAP3 ZBTB49 RGS18 GAPDHP33 ZNF670 RP1-39G22.4
RP11-382D8.3 RP11-814E24.3 VPS26AP1 USP48 YBX1P3 RP11-456P18.2 MTND4P23 GSK3B NPY5R MTND5P5 RP11-214J9.1 CTB-179I1.3 RP11-182I10.1 GAPDHP39 AC140076.1 ATF2 SOHLH2 AC021106.1 GLMN MTND5P25 RP4-700A9.1 SERBP1P5 RP11-334A14.2 POLHP1 NPM1P39
RPL6P2 LYG2 MORF4L1P1 ANAPC4 GCFC2 STX19 RPL36AP15 PTPN4 PABPC1P7 CCNJP2 TMPRSS11CP CAMSAP2 AP1AR AC108868.3 RP11-157F20.1 LAMTOR5P1 RP11-744O11.2 TADA1 TTC21B METTL15P1 PRKCI USP53 DUSP11 KLHL2P1

Transcription factor: MYNN (myoneurin)
